Organism: Homo sapiens
Source: miEAA, KEGG mature

microRNAs (1145):
hsa-let-7a-2-3p, hsa-let-7a-5p, hsa-let-7b-3p, hsa-let-7b-5p, hsa-let-7c-3p, hsa-let-7c-5p, hsa-let-7d-5p, hsa-let-7e-5p, hsa-let-7f-5p, hsa-let-7g-3p, hsa-let-7g-5p, hsa-let-7i-5p, hsa-miR-1-3p, hsa-miR-100-3p, hsa-miR-100-5p, hsa-miR-101-3p, hsa-miR-101-5p, hsa-miR-103a-3p, hsa-miR-103b, hsa-miR-106a-3p, hsa-miR-106a-5p, hsa-miR-106b-5p, hsa-miR-107, hsa-miR-10a-3p, hsa-miR-10a-5p,
hsa-miR-1178-3p, hsa-miR-1183, hsa-miR-1193, hsa-miR-1200, hsa-miR-1207-5p, hsa-miR-1208, hsa-miR-122-5p, hsa-miR-1225-3p, hsa-miR-1226-3p, hsa-miR-1227-3p, hsa-miR-1227-5p, hsa-miR-1228-3p, hsa-miR-1229-3p, hsa-miR-122b-3p, hsa-miR-122b-5p, hsa-miR-1233-3p, hsa-miR-1233-5p, hsa-miR-1234-3p, hsa-miR-1236-3p, hsa-miR-1237-3p, hsa-miR-1237-5p, hsa-miR-124-3p, hsa-miR-1244, hsa-miR-1245b-5p, hsa-miR-1246,
hsa-miR-1247-3p, hsa-miR-1248, hsa-miR-1249-5p, hsa-miR-1250-3p, hsa-miR-1251-3p, hsa-miR-1252-3p, hsa-miR-1253, hsa-miR-1255a, hsa-miR-1255b-5p, hsa-miR-125a-3p, hsa-miR-125a-5p, hsa-miR-125b-5p, hsa-miR-126-5p, hsa-miR-1261, hsa-miR-1262, hsa-miR-1266-5p, hsa-miR-1267, hsa-miR-1268a, hsa-miR-1268b, hsa-miR-127-5p, hsa-miR-1273h-5p, hsa-miR-1275, hsa-miR-1276, hsa-miR-1277-5p, hsa-miR-1279,
hsa-miR-128-1-5p, hsa-miR-128-2-5p, hsa-miR-128-3p, hsa-miR-1285-3p, hsa-miR-1288-5p, hsa-miR-129-5p, hsa-miR-1290, hsa-miR-1292-3p, hsa-miR-1293, hsa-miR-1294, hsa-miR-1295b-5p, hsa-miR-1297, hsa-miR-1301-3p, hsa-miR-1303, hsa-miR-1304-3p, hsa-miR-1304-5p, hsa-miR-1305, hsa-miR-1306-5p, hsa-miR-1307-3p, hsa-miR-130a-3p, hsa-miR-130a-5p, hsa-miR-130b-3p, hsa-miR-132-3p, hsa-miR-1321, hsa-miR-1324,
hsa-miR-133a-5p, hsa-miR-133b, hsa-miR-134-5p, hsa-miR-1343-5p, hsa-miR-135a-5p, hsa-miR-135b-5p, hsa-miR-136-5p, hsa-miR-138-5p, hsa-miR-139-5p, hsa-miR-140-3p, hsa-miR-141-3p, hsa-miR-141-5p, hsa-miR-142-3p, hsa-miR-142-5p, hsa-miR-143-3p, hsa-miR-143-5p, hsa-miR-145-5p, hsa-miR-1468-3p, hsa-miR-146a-5p, hsa-miR-146b-3p, hsa-miR-146b-5p, hsa-miR-1470, hsa-miR-148a-3p, hsa-miR-148b-3p, hsa-miR-149-3p,
hsa-miR-149-5p, hsa-miR-150-5p, hsa-miR-152-3p, hsa-miR-153-5p, hsa-miR-154-3p, hsa-miR-155-3p, hsa-miR-155-5p, hsa-miR-15a-5p, hsa-miR-15b-5p, hsa-miR-16-5p, hsa-miR-17-3p, hsa-miR-17-5p, hsa-miR-181a-2-3p, hsa-miR-181a-5p, hsa-miR-181b-2-3p, hsa-miR-181b-3p, hsa-miR-181b-5p, hsa-miR-181c-5p, hsa-miR-181d-5p, hsa-miR-1827, hsa-miR-183-3p, hsa-miR-183-5p, hsa-miR-185-3p, hsa-miR-185-5p, hsa-miR-186-3p,
hsa-miR-186-5p, hsa-miR-187-3p, hsa-miR-187-5p, hsa-miR-18a-5p, hsa-miR-18b-3p, hsa-miR-18b-5p, hsa-miR-1908-5p, hsa-miR-1909-3p, hsa-miR-190a-3p, hsa-miR-190a-5p, hsa-miR-190b-5p, hsa-miR-191-5p, hsa-miR-1910-3p, hsa-miR-1910-5p, hsa-miR-1911-5p, hsa-miR-1912-3p, hsa-miR-1914-3p, hsa-miR-1915-3p, hsa-miR-1915-5p, hsa-miR-192-5p, hsa-miR-193a-3p, hsa-miR-193b-3p, hsa-miR-193b-5p, hsa-miR-194-5p, hsa-miR-196a-3p,
hsa-miR-196a-5p, hsa-miR-196b-5p, hsa-miR-197-3p, hsa-miR-1972, hsa-miR-199a-3p, hsa-miR-199a-5p, hsa-miR-19a-3p, hsa-miR-19a-5p, hsa-miR-19b-1-5p, hsa-miR-19b-2-5p, hsa-miR-19b-3p, hsa-miR-200a-3p, hsa-miR-200b-3p, hsa-miR-200b-5p, hsa-miR-200c-3p, hsa-miR-202-3p, hsa-miR-202-5p, hsa-miR-203a-3p, hsa-miR-203b-3p, hsa-miR-204-5p, hsa-miR-205-5p, hsa-miR-2053, hsa-miR-2054, hsa-miR-206, hsa-miR-208a-3p,
hsa-miR-208b-3p, hsa-miR-20a-5p, hsa-miR-20b-3p, hsa-miR-20b-5p, hsa-miR-21-3p, hsa-miR-21-5p, hsa-miR-211-3p, hsa-miR-2110, hsa-miR-2114-5p, hsa-miR-212-3p, hsa-miR-214-3p, hsa-miR-215-3p, hsa-miR-215-5p, hsa-miR-216a-3p, hsa-miR-216a-5p, hsa-miR-216b-5p, hsa-miR-218-1-3p, hsa-miR-218-5p, hsa-miR-219b-3p, hsa-miR-219b-5p, hsa-miR-221-3p, hsa-miR-221-5p, hsa-miR-222-3p, hsa-miR-222-5p, hsa-miR-223-3p,
hsa-miR-223-5p, hsa-miR-224-5p, hsa-miR-2276-5p, hsa-miR-2278, hsa-miR-23a-3p, hsa-miR-23a-5p, hsa-miR-23b-3p, hsa-miR-23b-5p, hsa-miR-23c, hsa-miR-24-3p, hsa-miR-2467-3p, hsa-miR-2467-5p, hsa-miR-25-3p, hsa-miR-25-5p, hsa-miR-2681-5p, hsa-miR-2682-3p, hsa-miR-26a-1-3p, hsa-miR-26a-5p, hsa-miR-26b-5p, hsa-miR-27a-3p, hsa-miR-27b-3p, hsa-miR-28-5p, hsa-miR-296-3p, hsa-miR-297, hsa-miR-29a-3p,
hsa-miR-29b-3p, hsa-miR-29c-3p, hsa-miR-301a-3p, hsa-miR-301b-3p, hsa-miR-302a-3p, hsa-miR-302b-3p, hsa-miR-302c-3p, hsa-miR-302c-5p, hsa-miR-302d-3p, hsa-miR-302e, hsa-miR-302f, hsa-miR-3064-3p, hsa-miR-3065-3p, hsa-miR-3065-5p, hsa-miR-3074-5p, hsa-miR-30a-3p, hsa-miR-30a-5p, hsa-miR-30b-3p, hsa-miR-30b-5p, hsa-miR-30c-1-3p, hsa-miR-30c-2-3p, hsa-miR-30c-5p, hsa-miR-30d-3p, hsa-miR-30d-5p, hsa-miR-30e-3p,
hsa-miR-30e-5p, hsa-miR-31-3p, hsa-miR-31-5p, hsa-miR-3122, hsa-miR-3123, hsa-miR-3124-3p, hsa-miR-3125, hsa-miR-3126-5p, hsa-miR-3128, hsa-miR-3130-5p, hsa-miR-3133, hsa-miR-3134, hsa-miR-3135b, hsa-miR-3136-5p, hsa-miR-3137, hsa-miR-3139, hsa-miR-3142, hsa-miR-3148, hsa-miR-3150a-3p, hsa-miR-3150b-3p, hsa-miR-3151-3p, hsa-miR-3152-3p, hsa-miR-3152-5p, hsa-miR-3154, hsa-miR-3155a,
hsa-miR-3155b, hsa-miR-3157-3p, hsa-miR-3157-5p, hsa-miR-3160-3p, hsa-miR-3161, hsa-miR-3162-3p, hsa-miR-3163, hsa-miR-3164, hsa-miR-3167, hsa-miR-3170, hsa-miR-3175, hsa-miR-3178, hsa-miR-3179, hsa-miR-3180, hsa-miR-3180-3p, hsa-miR-3183, hsa-miR-3184-5p, hsa-miR-3185, hsa-miR-3187-3p, hsa-miR-3187-5p, hsa-miR-3188, hsa-miR-3190-5p, hsa-miR-3191-5p, hsa-miR-3192-3p, hsa-miR-3192-5p,
hsa-miR-3196, hsa-miR-3199, hsa-miR-32-5p, hsa-miR-3202, hsa-miR-320a-3p, hsa-miR-320b, hsa-miR-320c, hsa-miR-320d, hsa-miR-320e, hsa-miR-323b-3p, hsa-miR-324-5p, hsa-miR-326, hsa-miR-328-3p, hsa-miR-329-3p, hsa-miR-330-5p, hsa-miR-331-5p, hsa-miR-335-3p, hsa-miR-335-5p, hsa-miR-337-3p, hsa-miR-338-3p, hsa-miR-339-3p, hsa-miR-33a-5p, hsa-miR-33b-5p, hsa-miR-340-5p, hsa-miR-342-3p,
hsa-miR-342-5p, hsa-miR-34a-5p, hsa-miR-34b-3p, hsa-miR-3529-3p, hsa-miR-3605-5p, hsa-miR-3609, hsa-miR-3613-3p, hsa-miR-3614-3p, hsa-miR-3616-3p, hsa-miR-3616-5p, hsa-miR-3617-5p, hsa-miR-362-3p, hsa-miR-3622a-3p, hsa-miR-3622b-3p, hsa-miR-3622b-5p, hsa-miR-363-3p, hsa-miR-363-5p, hsa-miR-3646, hsa-miR-3650, hsa-miR-3652, hsa-miR-3655, hsa-miR-3658, hsa-miR-3659, hsa-miR-365a-3p, hsa-miR-365a-5p,
hsa-miR-365b-5p, hsa-miR-3662, hsa-miR-3665, hsa-miR-3666, hsa-miR-367-3p, hsa-miR-367-5p, hsa-miR-3672, hsa-miR-3678-3p, hsa-miR-3680-3p, hsa-miR-3681-3p, hsa-miR-3685, hsa-miR-3686, hsa-miR-3689a-3p, hsa-miR-3689b-3p, hsa-miR-3689c, hsa-miR-3689d, hsa-miR-369-3p, hsa-miR-3691-3p, hsa-miR-3691-5p, hsa-miR-3692-3p, hsa-miR-3692-5p, hsa-miR-370-3p, hsa-miR-3714, hsa-miR-371b-3p, hsa-miR-371b-5p,
hsa-miR-372-3p, hsa-miR-373-3p, hsa-miR-373-5p, hsa-miR-374a-5p, hsa-miR-374b-3p, hsa-miR-374b-5p, hsa-miR-374c-5p, hsa-miR-375-3p, hsa-miR-377-5p, hsa-miR-378a-3p, hsa-miR-378a-5p, hsa-miR-382-3p, hsa-miR-382-5p, hsa-miR-383-3p, hsa-miR-383-5p, hsa-miR-384, hsa-miR-3910, hsa-miR-3913-5p, hsa-miR-3914, hsa-miR-3916, hsa-miR-3919, hsa-miR-3922-5p, hsa-miR-3924, hsa-miR-3925-5p, hsa-miR-3926,
hsa-miR-3927-3p, hsa-miR-3927-5p, hsa-miR-3928-3p, hsa-miR-3928-5p, hsa-miR-3929, hsa-miR-3934-5p, hsa-miR-3936, hsa-miR-3937, hsa-miR-3940-3p, hsa-miR-3940-5p, hsa-miR-3941, hsa-miR-3960, hsa-miR-3975, hsa-miR-3978, hsa-miR-409-5p, hsa-miR-410-3p, hsa-miR-412-3p, hsa-miR-421, hsa-miR-423-3p, hsa-miR-423-5p, hsa-miR-4252, hsa-miR-4253, hsa-miR-4260, hsa-miR-4261, hsa-miR-4270,
hsa-miR-4271, hsa-miR-4279, hsa-miR-4280, hsa-miR-4282, hsa-miR-4284, hsa-miR-4286, hsa-miR-4287, hsa-miR-429, hsa-miR-4292, hsa-miR-4294, hsa-miR-4295, hsa-miR-4297, hsa-miR-4300, hsa-miR-4301, hsa-miR-4304, hsa-miR-4306, hsa-miR-4308, hsa-miR-431-5p, hsa-miR-4311, hsa-miR-4316, hsa-miR-432-3p, hsa-miR-4324, hsa-miR-4325, hsa-miR-4327, hsa-miR-4328,
hsa-miR-433-3p, hsa-miR-4420, hsa-miR-4423-5p, hsa-miR-4426, hsa-miR-4428, hsa-miR-4430, hsa-miR-4432, hsa-miR-4433a-3p, hsa-miR-4434, hsa-miR-4435, hsa-miR-4436a, hsa-miR-4438, hsa-miR-4439, hsa-miR-4441, hsa-miR-4446-3p, hsa-miR-4450, hsa-miR-4452, hsa-miR-4453, hsa-miR-4454, hsa-miR-4455, hsa-miR-4456, hsa-miR-4458, hsa-miR-4464, hsa-miR-4465, hsa-miR-4469,
hsa-miR-4473, hsa-miR-4476, hsa-miR-4478, hsa-miR-4480, hsa-miR-4482-3p, hsa-miR-4482-5p, hsa-miR-4483, hsa-miR-4486, hsa-miR-4488, hsa-miR-4493, hsa-miR-449a, hsa-miR-449b-3p, hsa-miR-4500, hsa-miR-4507, hsa-miR-450a-1-3p, hsa-miR-450a-2-3p, hsa-miR-450b-5p, hsa-miR-4510, hsa-miR-4514, hsa-miR-4516, hsa-miR-4517, hsa-miR-4518, hsa-miR-4519, hsa-miR-451a, hsa-miR-452-5p,
hsa-miR-4520-2-3p, hsa-miR-4520-3p, hsa-miR-4521, hsa-miR-4522, hsa-miR-4524a-3p, hsa-miR-4524a-5p, hsa-miR-4524b-3p, hsa-miR-4524b-5p, hsa-miR-4525, hsa-miR-4529-5p, hsa-miR-4530, hsa-miR-4531, hsa-miR-4534, hsa-miR-4537, hsa-miR-4538, hsa-miR-454-3p, hsa-miR-454-5p, hsa-miR-455-3p, hsa-miR-4633-5p, hsa-miR-4635, hsa-miR-4638-5p, hsa-miR-4639-3p, hsa-miR-4639-5p, hsa-miR-4640-5p, hsa-miR-4643,
hsa-miR-4644, hsa-miR-4647, hsa-miR-4649-3p, hsa-miR-4649-5p, hsa-miR-4650-5p, hsa-miR-4651, hsa-miR-4659a-3p, hsa-miR-4659b-3p, hsa-miR-466, hsa-miR-4662a-3p, hsa-miR-4662b, hsa-miR-4664-5p, hsa-miR-4665-5p, hsa-miR-4666b, hsa-miR-4667-3p, hsa-miR-4668-5p, hsa-miR-4671-3p, hsa-miR-4672, hsa-miR-4675, hsa-miR-4677-3p, hsa-miR-4678, hsa-miR-4680-5p, hsa-miR-4685-3p, hsa-miR-4686, hsa-miR-4687-3p,
hsa-miR-4688, hsa-miR-4689, hsa-miR-4690-3p, hsa-miR-4691-3p, hsa-miR-4691-5p, hsa-miR-4692, hsa-miR-4693-3p, hsa-miR-4694-3p, hsa-miR-4695-3p, hsa-miR-4695-5p, hsa-miR-4696, hsa-miR-4697-3p, hsa-miR-4697-5p, hsa-miR-4698, hsa-miR-4699-3p, hsa-miR-4701-3p, hsa-miR-4701-5p, hsa-miR-4703-3p, hsa-miR-4705, hsa-miR-4706, hsa-miR-4708-5p, hsa-miR-4709-3p, hsa-miR-4710, hsa-miR-4711-5p, hsa-miR-4712-3p,
hsa-miR-4715-3p, hsa-miR-4716-3p, hsa-miR-4719, hsa-miR-4720-3p, hsa-miR-4720-5p, hsa-miR-4721, hsa-miR-4722-5p, hsa-miR-4723-3p, hsa-miR-4723-5p, hsa-miR-4724-5p, hsa-miR-4725-3p, hsa-miR-4725-5p, hsa-miR-4726-3p, hsa-miR-4726-5p, hsa-miR-4728-5p, hsa-miR-4729, hsa-miR-4731-5p, hsa-miR-4733-3p, hsa-miR-4735-3p, hsa-miR-4735-5p, hsa-miR-4736, hsa-miR-4738-3p, hsa-miR-4739, hsa-miR-4741, hsa-miR-4742-3p,
hsa-miR-4748, hsa-miR-4749-5p, hsa-miR-4751, hsa-miR-4753-5p, hsa-miR-4755-3p, hsa-miR-4756-3p, hsa-miR-4756-5p, hsa-miR-4760-3p, hsa-miR-4761-3p, hsa-miR-4761-5p, hsa-miR-4762-3p, hsa-miR-4762-5p, hsa-miR-4763-3p, hsa-miR-4768-3p, hsa-miR-4770, hsa-miR-4772-3p, hsa-miR-4773, hsa-miR-4774-3p, hsa-miR-4775, hsa-miR-4777-5p, hsa-miR-4778-3p, hsa-miR-4778-5p, hsa-miR-4779, hsa-miR-4783-5p, hsa-miR-4784,
hsa-miR-4793-3p, hsa-miR-4795-3p, hsa-miR-4795-5p, hsa-miR-4796-3p, hsa-miR-4797-5p, hsa-miR-4798-5p, hsa-miR-4799-3p, hsa-miR-4802-3p, hsa-miR-4804-3p, hsa-miR-483-3p, hsa-miR-483-5p, hsa-miR-484, hsa-miR-485-5p, hsa-miR-486-3p, hsa-miR-487a-3p, hsa-miR-490-3p, hsa-miR-490-5p, hsa-miR-491-5p, hsa-miR-493-3p, hsa-miR-493-5p, hsa-miR-494-3p, hsa-miR-495-3p, hsa-miR-495-5p, hsa-miR-496, hsa-miR-497-3p,
hsa-miR-498-5p, hsa-miR-499a-3p, hsa-miR-499a-5p, hsa-miR-499b-3p, hsa-miR-5000-3p, hsa-miR-5000-5p, hsa-miR-5001-3p, hsa-miR-5002-5p, hsa-miR-5003-5p, hsa-miR-500a-3p, hsa-miR-5010-5p, hsa-miR-5011-3p, hsa-miR-5011-5p, hsa-miR-502-5p, hsa-miR-503-3p, hsa-miR-504-3p, hsa-miR-504-5p, hsa-miR-507, hsa-miR-508-3p, hsa-miR-508-5p, hsa-miR-5087, hsa-miR-5089-3p, hsa-miR-5089-5p, hsa-miR-510-5p, hsa-miR-511-3p,
hsa-miR-511-5p, hsa-miR-512-3p, hsa-miR-513a-5p, hsa-miR-513b-5p, hsa-miR-513c-5p, hsa-miR-514b-5p, hsa-miR-515-5p, hsa-miR-5186, hsa-miR-5187-5p, hsa-miR-5189-5p, hsa-miR-518a-5p, hsa-miR-518c-5p, hsa-miR-518d-5p, hsa-miR-518e-5p, hsa-miR-518f-5p, hsa-miR-5190, hsa-miR-5192, hsa-miR-5194, hsa-miR-5197-3p, hsa-miR-519a-3p, hsa-miR-519a-5p, hsa-miR-519b-3p, hsa-miR-519b-5p, hsa-miR-519c-3p, hsa-miR-519c-5p,
hsa-miR-519d-3p, hsa-miR-519d-5p, hsa-miR-519e-5p, hsa-miR-520a-3p, hsa-miR-520b-3p, hsa-miR-520c-3p, hsa-miR-520c-5p, hsa-miR-520d-3p, hsa-miR-520e-3p, hsa-miR-520g-3p, hsa-miR-520g-5p, hsa-miR-520h, hsa-miR-522-5p, hsa-miR-523-5p, hsa-miR-526a-5p, hsa-miR-526b-3p, hsa-miR-526b-5p, hsa-miR-527, hsa-miR-539-5p, hsa-miR-541-3p, hsa-miR-543, hsa-miR-544b, hsa-miR-548a-3p, hsa-miR-548ac, hsa-miR-548ag,
hsa-miR-548ah-5p, hsa-miR-548ai, hsa-miR-548aj-5p, hsa-miR-548an, hsa-miR-548ar-3p, hsa-miR-548at-5p, hsa-miR-548aw, hsa-miR-548az-3p, hsa-miR-548az-5p, hsa-miR-548ba, hsa-miR-548bb-3p, hsa-miR-548c-3p, hsa-miR-548d-3p, hsa-miR-548e-3p, hsa-miR-548e-5p, hsa-miR-548f-3p, hsa-miR-548f-5p, hsa-miR-548g-3p, hsa-miR-548g-5p, hsa-miR-548h-3p, hsa-miR-548m, hsa-miR-548n, hsa-miR-548s, hsa-miR-548t-5p, hsa-miR-548v,
hsa-miR-548x-5p, hsa-miR-548z, hsa-miR-550a-3p, hsa-miR-550b-2-5p, hsa-miR-552-3p, hsa-miR-557, hsa-miR-5571-5p, hsa-miR-5572, hsa-miR-5580-3p, hsa-miR-5581-3p, hsa-miR-5581-5p, hsa-miR-5582-3p, hsa-miR-5583-3p, hsa-miR-5585-5p, hsa-miR-5586-3p, hsa-miR-5586-5p, hsa-miR-5588-5p, hsa-miR-5589-3p, hsa-miR-5589-5p, hsa-miR-5590-3p, hsa-miR-5590-5p, hsa-miR-5591-5p, hsa-miR-561-5p, hsa-miR-562, hsa-miR-564,
hsa-miR-567, hsa-miR-5682, hsa-miR-5685, hsa-miR-5688, hsa-miR-5690, hsa-miR-5692a, hsa-miR-5692b, hsa-miR-5692c, hsa-miR-5693, hsa-miR-5695, hsa-miR-5696, hsa-miR-5697, hsa-miR-5698, hsa-miR-570-3p, hsa-miR-570-5p, hsa-miR-5700, hsa-miR-5703, hsa-miR-573, hsa-miR-574-5p, hsa-miR-577, hsa-miR-578, hsa-miR-579-3p, hsa-miR-582-5p, hsa-miR-583, hsa-miR-584-5p,
hsa-miR-585-3p, hsa-miR-585-5p, hsa-miR-586, hsa-miR-588, hsa-miR-589-3p, hsa-miR-590-3p, hsa-miR-591, hsa-miR-592, hsa-miR-595, hsa-miR-596, hsa-miR-597-5p, hsa-miR-598-3p, hsa-miR-599, hsa-miR-603, hsa-miR-605-3p, hsa-miR-607, hsa-miR-6071, hsa-miR-6073, hsa-miR-6076, hsa-miR-6077, hsa-miR-6079, hsa-miR-608, hsa-miR-6083, hsa-miR-6085, hsa-miR-6086,
hsa-miR-6088, hsa-miR-6090, hsa-miR-612, hsa-miR-6124, hsa-miR-6126, hsa-miR-6127, hsa-miR-6129, hsa-miR-613, hsa-miR-6130, hsa-miR-6133, hsa-miR-6134, hsa-miR-616-3p, hsa-miR-616-5p, hsa-miR-619-3p, hsa-miR-619-5p, hsa-miR-625-5p, hsa-miR-627-5p, hsa-miR-628-5p, hsa-miR-629-3p, hsa-miR-630, hsa-miR-633, hsa-miR-634, hsa-miR-635, hsa-miR-640, hsa-miR-641,
hsa-miR-642a-5p, hsa-miR-642b-5p, hsa-miR-643, hsa-miR-646, hsa-miR-648, hsa-miR-6499-3p, hsa-miR-6501-5p, hsa-miR-6504-3p, hsa-miR-6505-5p, hsa-miR-6506-5p, hsa-miR-6508-3p, hsa-miR-6509-5p, hsa-miR-651-3p, hsa-miR-6511a-3p, hsa-miR-6511a-5p, hsa-miR-6511b-3p, hsa-miR-6512-3p, hsa-miR-6513-5p, hsa-miR-6515-3p, hsa-miR-6516-5p, hsa-miR-653-5p, hsa-miR-654-5p, hsa-miR-655-3p, hsa-miR-656-3p, hsa-miR-658,
hsa-miR-660-3p, hsa-miR-661, hsa-miR-663a, hsa-miR-664a-3p, hsa-miR-664b-3p, hsa-miR-665, hsa-miR-668-3p, hsa-miR-6715b-3p, hsa-miR-6716-5p, hsa-miR-6720-5p, hsa-miR-6721-5p, hsa-miR-6722-3p, hsa-miR-6722-5p, hsa-miR-6726-5p, hsa-miR-6728-3p, hsa-miR-6728-5p, hsa-miR-6729-5p, hsa-miR-6731-5p, hsa-miR-6733-3p, hsa-miR-6734-3p, hsa-miR-6734-5p, hsa-miR-6736-3p, hsa-miR-6736-5p, hsa-miR-6737-5p, hsa-miR-6738-5p,
hsa-miR-6740-3p, hsa-miR-6741-3p, hsa-miR-6742-3p, hsa-miR-6743-5p, hsa-miR-6745, hsa-miR-6747-5p, hsa-miR-6748-5p, hsa-miR-6749-3p, hsa-miR-6753-5p, hsa-miR-6754-3p, hsa-miR-6754-5p, hsa-miR-6756-5p, hsa-miR-6757-3p, hsa-miR-6759-3p, hsa-miR-676-5p, hsa-miR-6760-3p, hsa-miR-6760-5p, hsa-miR-6762-5p, hsa-miR-6763-5p, hsa-miR-6764-3p, hsa-miR-6764-5p, hsa-miR-6765-3p, hsa-miR-6765-5p, hsa-miR-6766-5p, hsa-miR-6768-3p,
hsa-miR-6769a-5p, hsa-miR-6769b-3p, hsa-miR-6769b-5p, hsa-miR-6770-5p, hsa-miR-6772-5p, hsa-miR-6773-3p, hsa-miR-6774-5p, hsa-miR-6776-5p, hsa-miR-6777-3p, hsa-miR-6777-5p, hsa-miR-6778-3p, hsa-miR-6778-5p, hsa-miR-6779-5p, hsa-miR-6780a-5p, hsa-miR-6780b-5p, hsa-miR-6781-3p, hsa-miR-6783-5p, hsa-miR-6785-5p, hsa-miR-6786-3p, hsa-miR-6787-3p, hsa-miR-6787-5p, hsa-miR-6788-5p, hsa-miR-6789-3p, hsa-miR-6790-3p, hsa-miR-6791-3p,
hsa-miR-6791-5p, hsa-miR-6792-3p, hsa-miR-6792-5p, hsa-miR-6794-5p, hsa-miR-6795-5p, hsa-miR-6797-3p, hsa-miR-6797-5p, hsa-miR-6798-5p, hsa-miR-6799-5p, hsa-miR-6800-3p, hsa-miR-6805-5p, hsa-miR-6806-3p, hsa-miR-6807-5p, hsa-miR-6808-3p, hsa-miR-6808-5p, hsa-miR-6810-5p, hsa-miR-6812-5p, hsa-miR-6813-5p, hsa-miR-6814-5p, hsa-miR-6816-3p, hsa-miR-6816-5p, hsa-miR-6817-3p, hsa-miR-6819-3p, hsa-miR-6819-5p, hsa-miR-6820-3p,
hsa-miR-6821-3p, hsa-miR-6824-3p, hsa-miR-6825-5p, hsa-miR-6829-3p, hsa-miR-6831-3p, hsa-miR-6831-5p, hsa-miR-6836-3p, hsa-miR-6837-3p, hsa-miR-6839-3p, hsa-miR-6840-3p, hsa-miR-6841-3p, hsa-miR-6845-3p, hsa-miR-6845-5p, hsa-miR-6846-3p, hsa-miR-6846-5p, hsa-miR-6847-5p, hsa-miR-6848-5p, hsa-miR-6849-3p, hsa-miR-6851-5p, hsa-miR-6853-5p, hsa-miR-6854-3p, hsa-miR-6855-5p, hsa-miR-6857-5p, hsa-miR-6858-5p, hsa-miR-6859-3p,
hsa-miR-6859-5p, hsa-miR-6860, hsa-miR-6862-5p, hsa-miR-6864-3p, hsa-miR-6866-5p, hsa-miR-6867-3p, hsa-miR-6867-5p, hsa-miR-6868-3p, hsa-miR-6868-5p, hsa-miR-6869-5p, hsa-miR-6870-5p, hsa-miR-6871-3p, hsa-miR-6872-3p, hsa-miR-6873-3p, hsa-miR-6873-5p, hsa-miR-6875-5p, hsa-miR-6876-5p, hsa-miR-6877-3p, hsa-miR-6877-5p, hsa-miR-6878-5p, hsa-miR-6880-5p, hsa-miR-6881-5p, hsa-miR-6882-5p, hsa-miR-6883-3p, hsa-miR-6883-5p,
hsa-miR-6884-5p, hsa-miR-6885-3p, hsa-miR-6887-3p, hsa-miR-6887-5p, hsa-miR-6888-5p, hsa-miR-6889-3p, hsa-miR-6889-5p, hsa-miR-6890-3p, hsa-miR-6892-3p, hsa-miR-6893-3p, hsa-miR-6893-5p, hsa-miR-6894-5p, hsa-miR-7-5p, hsa-miR-708-5p, hsa-miR-7106-5p, hsa-miR-7107-5p, hsa-miR-7109-3p, hsa-miR-7110-3p, hsa-miR-7111-3p, hsa-miR-7111-5p, hsa-miR-7112-3p, hsa-miR-7113-3p, hsa-miR-7150, hsa-miR-7151-3p, hsa-miR-7152-5p,
hsa-miR-7154-3p, hsa-miR-7154-5p, hsa-miR-7158-3p, hsa-miR-7158-5p, hsa-miR-7159-3p, hsa-miR-7160-5p, hsa-miR-7162-3p, hsa-miR-744-3p, hsa-miR-744-5p, hsa-miR-7515, hsa-miR-764, hsa-miR-765, hsa-miR-766-3p, hsa-miR-766-5p, hsa-miR-769-5p, hsa-miR-770-5p, hsa-miR-7703, hsa-miR-7843-3p, hsa-miR-7847-3p, hsa-miR-7851-3p, hsa-miR-7854-3p, hsa-miR-7856-5p, hsa-miR-7973, hsa-miR-8052, hsa-miR-8055,
hsa-miR-8060, hsa-miR-8063, hsa-miR-8072, hsa-miR-8073, hsa-miR-8080, hsa-miR-8081, hsa-miR-8082, hsa-miR-8083, hsa-miR-8084, hsa-miR-8085, hsa-miR-8086, hsa-miR-8485, hsa-miR-873-3p, hsa-miR-873-5p, hsa-miR-876-5p, hsa-miR-877-3p, hsa-miR-877-5p, hsa-miR-885-5p, hsa-miR-887-3p, hsa-miR-887-5p, hsa-miR-888-5p, hsa-miR-890, hsa-miR-891b, hsa-miR-892b, hsa-miR-9-3p,
hsa-miR-9-5p, hsa-miR-920, hsa-miR-922, hsa-miR-92a-1-5p, hsa-miR-92a-2-5p, hsa-miR-92a-3p, hsa-miR-92b-3p, hsa-miR-92b-5p, hsa-miR-93-3p, hsa-miR-93-5p, hsa-miR-935, hsa-miR-937-5p, hsa-miR-939-3p, hsa-miR-939-5p, hsa-miR-940, hsa-miR-942-5p, hsa-miR-943, hsa-miR-9500, hsa-miR-96-5p, hsa-miR-98-5p

microRNA set: Pertussis
